Organism: Bos taurus
Source: Gene Ontology annotations
Aspect: biological process
Evidence codes: IBA biological aspect of ancestor; ISS sequence or structural similarity

Genes annotated directly (3):
- SFXN2 (sideroflexin 2): involved in, IBA
- SFXN3 (sideroflexin 3): involved in, ISS; IBA
- SFXN1 (sideroflexin 1): involved in, ISS; IBA

GO term: serine import into mitochondrion
The process in which serine is transported from the cytosol into the mitochondrial matrix.
Identifier: GO:0140300
Parent terms: is a amino acid transmembrane transport; is a serine transport; is a import into the mitochondrion; is a carboxylic acid transmembrane transport
